GO term: phospholipase C-activating tachykinin receptor signaling pathway
Species: Canis lupus familiaris
Database: Gene Ontology annotations
Description: A phospholipase C-activating receptor G protein-coupled receptor signaling pathway initiated by tachykinin binding to its receptor on the surface of a target cell, and ending with the regulation of a downstream cellular process, e.g. transcription.
Identifier: GO:0007209
Parent terms: is a phospholipase C-activating G protein-coupled receptor signaling pathway; is a tachykinin receptor signaling pathway
Aspect: biological process
Evidence codes: IEA electronic annotation; ISS sequence or structural similarity

Genes annotated directly (4):
- GNAQ (G protein subunit alpha q): involved in, IEA
- TACR2 (tachykinin receptor 2): involved in, ISS
- TACR1 (tachykinin receptor 1): involved in, ISS; IEA
- TACR3 (tachykinin receptor 3): involved in, IEA
